# amphotericin b CTD 00005393

Organism: Homo sapiens
Source: Enrichr library DSigDB
Set type: genes related to a drug: targets, kinase assay hits, perturbation signatures and literature links
Resource: http://tanlab.ucdenver.edu/DSigDB/DSigDBv1.0/

Genes (39):
CYP3A4 KCNQ4 GSTP1 SLIT1 IFNGR1 HLA-F HIF1A HSD17B10 NT5C2 IL10 LSG1 IFNG ZNF671 PGK1 NFE2L2 ARHGEF26 NPRL2 NR3C1 CYP2C9 EP300 ATG3 ENO1 TNF USP36 GPR20
EDNRB NR1H4 ARNT TGFB1 POLM RUNX3 PAIP1 PARD3 EPO GLOD4 IGFBP5 CYP2D6 HIF1AN CYP1A2
